Organism: Arabidopsis thaliana
Source: Gene Ontology annotations
Aspect: molecular function
Evidence codes: IDA direct assay; IEA electronic annotation; NAS non-traceable author statement

Genes annotated directly (1):
- CYP71A13 (cytochrome P450 family 71 polypeptide): enables, IDA PMID:17573535; IEA

Complexes and other annotated entities (1):
- Camalexin biosynthetic metabolon complex: enables, NAS PMID:31511315

GO term: indoleacetaldoxime dehydratase activity
Catalysis of the reaction: (indol-3-yl)acetaldehyde oxime = (indol-3-yl)acetonitrile + H2O.
Identifier: GO:0047720
Synonyms: (indol-3-yl)acetaldehyde-oxime hydro-lyase activity; 3-indoleacetaldoxime hydro-lyase activity; indole-3-acetaldehyde-oxime hydro-lyase activity; indole-3-acetaldoxime hydro-lyase activity; indoleacetaldoxime hydro-lyase activity
Parent terms: is a nitrogen-oxygen lyase activity
